# increased cochlear inner hair cell number

Organism: Mus musculus
Source: Mouse Genome Informatics, Mammalian Phenotype annotations of single-gene genotypes

increased number (or more than the expected single row) of the flask-shaped inner hair sensory cells of the organ of Corti

Genes whose perturbation gives this phenotype (16):
- Jag2 (jagged 2): Jag2<tm1Grid>/Jag2<tm1Grid> PMID:10080181; Jag2<tm1Grid>/Jag2<+> PMID:10080181; Jag2<tm1Grid>/Jag2<tm1Grid> PMID:16141228
- Hes1 (hes family bHLH transcription factor 1): Hes1<tm1Fgu>/Hes1<tm1Fgu> PMID:11023859
- Hes5 (hes family bHLH transcription factor 5): Hes5<tm1Fgu>/Hes5<tm1Fgu> PMID:11425898
- Nog (noggin): Nog<tm1Amc>/Nog<tm1Amc> PMID:20063299
- Emx2 (empty spiracles homeobox 2): Emx2<Pdo>/Emx2<+> PMID:15044845; Emx2<tm1Pgr>/Emx2<+> PMID:15044845
- Lrrn1 (leucine rich repeat protein 1, neuronal): Lrrn1<em1Dri>/Lrrn1<em1Dri> PMID:37369584; Lrrn1<em2Dri>/Lrrn1<em2Dri> PMID:37369584; Lrrn1<em3Dri>/Lrrn1<em3Dri> PMID:37369584
- Ptk7 (PTK7 protein tyrosine kinase 7): Ptk7<Gt(Betageo)1Matl>/Ptk7<Gt(Betageo)1Matl> PMID:15229603
- Cdkn1b (cyclin dependent kinase inhibitor 1B): Cdkn1b<tm1Mlf>/Cdkn1b<tm1Mlf> PMID:10079221; Cdkn1b<tm1Mlf>/Cdkn1b<+> PMID:10079221
- Eya1 (EYA transcriptional coactivator and phosphatase 1): Eya1<bor>/Eya1<bor> PMID:18678597; Eya1<tm1Rilm>/Eya1<+> PMID:18678597
- Nr2f1 (nuclear receptor subfamily 2, group F, member 1): Nr2f1<tm1Mjts>/Nr2f1<tm1Mjts> PMID:16914494
- Crsl: Crsl/Crsl<+> PMID:15916118
- Chd7 (chromodomain helicase DNA binding protein 7): Chd7<Whi>/Chd7<+> PMID:15916118
- Fgfr1 (fibroblast growth factor receptor 1): Fgfr1<tm6Jrt>/Fgfr1<tm6Jrt> PMID:12194867
- Cm (coloboma deletion region): Cm/+ PMID:11259677
- Jag1 (jagged 1): Jag1<Slalom>/Jag1<+> PMID:11181574; Jag1<Mhdahtu>/Jag1<+> PMID:11259677
- Six1 (sine oculis-related homeobox 1): Six1<Cwe>/Six1<+> PMID:19389353

Identifier: MP:0004395
Synonyms: extra cochlea IHCs; extra row(s) of cochlea IHCs; increased cochlea auditory IHC number; increased cochlea auditory inner hair cell number; supernumerary cochlea IHCs
Parent terms: is a abnormal cochlear inner hair cell number; is a increased cochlear hair cell number
